Organism: Pseudomonas aeruginosa PAO1
Source: Gene Ontology annotations
Aspect: molecular function
Evidence codes: IBA biological aspect of ancestor; IEA electronic annotation

Genes annotated directly (1):
- PA0975 (radical activating enzyme): enables, IBA; IEA

Further genes annotated to more specific terms (23):
- PA4188 (hypothetical protein)
- dapA (4-hydroxy-tetrahydrodipicolinate synthase)
- aspA (aspartate ammonia-lyase)
- PA3517
- PA1254 (dihydrodipicolinate synthetase)
- PA5093 (histidine/phenylalanine ammonia-lyase)
- purB
- eutB (ethanolamine ammonia-lyase large subunit)
- sdaA (L-serine dehydratase)
- PA3516
- algL
- PA4025 (ethanolamine ammonia-lyase small subunit)
- PA2683 (serine/threonine dehydratase)
- argH
- ilvA1 (threonine dehydratase)
- PA0223 (dihydrodipicolinate synthetase)
- sdaB (L-serine dehydratase)
- PA5326 (hypothetical protein)
- ilvA2 (threonine dehydratase)
- PA0851 (hypothetical protein)
- dsdA (D-serine dehydratase)
- PA1514 (ureidoglycolate hydrolase)
- hutH (histidine ammonia-lyase)

GO term: carbon-nitrogen lyase activity
Catalysis of the release of ammonia or one of its derivatives, with the formation of a double bond or ring. Enzymes with this activity may catalyze the actual elimination of the ammonia, amine or amide, e.g. CH-CH(-NH-R) = C=CH- + NH2-R. Others, however, catalyze elimination of another component, e.g. water, which is followed by spontaneous reactions that lead to breakage of the C-N bond, e.g. L-serine ammonia-lyase (EC:4.3.1.17), so that the overall reaction is C(-OH)-CH(-NH2) = CH2-CO- + NH4+, i.e. an elimination with rearrangement. The sub-subclasses of EC:4.3 are the ammonia-lyases (EC:4.3.1), lyases acting on amides, amidines, etc. (EC:4.3.2), the amine-lyases (EC:4.3.3), and other carbon-nitrogen lyases (EC:4.3.99).
Identifier: GO:0016840
Parent terms: is a lyase activity
Child terms with annotated genes: ammonia-lyase activity (14); amidine-lyase activity (5); amine-lyase activity (4)
